Organism: Homo sapiens
Source: Enrichr library Achilles fitness
Set type: genes whose shRNA knockdown changes the fitness of a cancer cell line more than in other lines
Resource: http://www.broadinstitute.org/achilles

Fitness increased (192):
DDB1, CYLD, CSF3, ALDOA, MTRR, GPX1, FXN, BCL2L1, PLEKHG3, RBM5, GTPBP4, FDPSP2, DHX8, RAB29, MNT, ATG4C, SNRPG, COX8A, NPTN, GALNS, EIF5AL1, TRMT9B, MXD3, SLC6A9, LHX5,
DDIT4, ANKRD20A9P, SLC7A2, TAS2R45, BRSK2, GTPBP3, CHST1, TAS2R9, BCL2L10, LIN52, RBM25, NIN, ARHGEF39, SPN, NFRKB, ADGRL2, PSMB5, PCSK9, NKX2-5, DUS3L, GGPS1, ABCC13, ZNF417, ZNF800, PSMD12,
UNKL, ZFP14, PMPCB, EIF3E, ABL2, TNFRSF9, MLC1, EIF5A, H1-10, DAG1, ZNF461, CHDH, UMODL1, DDX51, BBS1, TENM1, SEPTIN14, CYP20A1, CACNA2D2, RACGAP1, GPR31, CACNA1F, PPP3CB, RBBP5, CHRNB2,
NFIC, SYTL2, TRAF3IP2, PXMP4, ZNF738, CAD, ITGA4, LYVE1, INPP5D, PPP1R12A, SCRT1, ZBTB8A, AGBL3, ZFP91-CNTF, IL10RB, RAB3B, SIX6, SYT3, ADGRD2, POLR2G, PKD2, KIF1C, CLSTN2, CD84, DARS1,
LIPE, ELAVL2, TIGAR, RAB11FIP5, NDUFB9, RGL4, ERCC1, PKHD1, RNF149, ITGB4, SNTB2, RNF130, ACAT1, SOS1, SYT9, ACTN4, PHF11, MYF6, PTGER1, POLR2E, TIPE1, PPP1R12B, PPP4C, UBE2I, SLC16A7,
PTGS1, NTRK3, OXSM, IGF2R, EFHC1, ABHD16B, ALG12, TTLL4, ARCN1, AP1S3, POLD4, TSKU, ERCC6, CYP2C9, MCM6, PLCD3, SLIT2, DNM2, AP3D1, RBX1, EMX2, LRP12, PIK3C2G, ETNK1, DNM1L,
MC5R, MRPL12, PPP4R1L, LOC93432, GRIA2, DGKE, CNTF, PEX1, ROCK1, BRF2, RNASEH2A, CNGB1, SP4, RPP25, RNF168, OC90, GLYCTK, KCNA6, SNRNP27, SGCB, GTF2H5, PRR11, ARHGAP24, MAT1A, CD58,
PAFAH1B1, H2AB2, RPH3A, RGS4, UBC, SLC25A27, TRIM41, BOLA3-DT, PTGER3, RNF138, HBE1, INPP5A, RPL23AP64, ZNF84, CPN1, SLC14A1, PFN4

Fitness decreased (176):
NELL2, CPA6, EBF1, CCND3, LTB4R, GABRB3, RAB19, RAB15, MS4A8, MMP19, EGFL6, TOM1, SLC6A20, UGT2B15, KRT3, NR3C2, CTSC, FBXO24, LPA, LGI1, ARNT, EFNA2, MRGPRD, TCF3, CEBPA,
ZNF658, LRCH4, OTUD7B, CYBA, ACTC1, KRT4, PSKH1, SPI1, GPR143, TMED6, RANBP1, IFT54, CARM1, ZNF43, MBOAT7, SLC10A6, TCN2, RPS6KA1, KIF5B, PLPP4, GPR174, ZNF208, AGAP2, RBBP4, TAOK1,
SLC37A1, KRT6B, OR2L13, ZNF676, EHBP1, OGFOD1, MAD1L1, CYB561, THADA, BCR, PSIP1, ZNF658B, NDUFA2, NRAS, CBFB, SUZ12, PIGK, PRR15L, H1-7, CISH, F2RL1, HARS2, AGAP10P, ZNF347, MOCS2,
TFCP2L1, MTHFD1, PYROXD1, CYP2R1, LMO1, CWC15, MBD6, NUB1, TPK1, PMS2, SYT10, DCP1A, PLA2G6, PADI3, PCGF6, OLFM1, HDAC8, PLK4, KRT75, VPS11, SLC13A1, HOXB8, VPS37A, CBLL2, TP53BP1,
NEK2, TSHZ2, JOSD1, WWTR1, CRYBB2, SENP8, CELA1, HOXA13, PIP4K2C, CBS, POLR2B, BCOR, ZEB2, TFAP4, ADAM12, NFAT5, FAHD1, NR4A3, RABIF, FGD1, PHLPP1, NFKBIA, ZNF333, RING1, CCR8,
STK17B, PPTC7, PHLPP2, ACOT4, INSM2, ATP8B1, RAPSN, MAP3K8, RGS18, PIK3R5, OR1S2, CHI3L1, RNF212, PRRG4, CLK3, ULBP3, ZBTB3, CASP14, WFDC11, ST8SIA2, PITPNM1, CPAP, HERC1, DLG2, PPP4R1,
LILRP2, GAP43, AGAP9, KRT6C, LUC7L, SRPRB, GLRX2, PNLIPRP1, CIB4, PKMYT1, SLK, MAP7D1, UGT1A7, ATP1A3, ZNF79, STAT5A, OR2G3, PPP1R3F, EPCAM, ACADL, SMARCA1, ZNF708, PDCL, LAMP1, ZFR,
ROCK2

Gene list: OCIAML3-haematopoietic and lymphoid tissue
